Organism: Gallus gallus
Source: Gene Ontology annotations
Aspect: biological process
Evidence codes: IEA electronic annotation

Genes annotated directly (2):
- KCNJ5 (Potassium inwardly rectifying channel subfamily J member 5): involved in, IEA
- KCNQ1 (potassium voltage-gated channel subfamily Q member 1): involved in, IEA

GO term: membrane repolarization during atrial cardiac muscle cell action potential
The process in which ions are transported across a membrane such that the atrial cardiomyocyte membrane potential changes in the direction from the positive membrane potential at the peak of the action potential towards the negative resting potential.
Identifier: GO:0098914
Parent terms: is a membrane repolarization during cardiac muscle cell action potential; is a atrial cardiac muscle cell membrane repolarization; part of atrial cardiac muscle cell action potential
